Gene list: Primary somatosensory area, barrel field, layer 2/3
Species: Mus musculus (genes given as human orthologs)
Database: Harmonizome dataset Allen Brain Atlas Adult Mouse Brain Tissue Gene Expression Profiles
Set type: tissue
Association: gene-tissue associations by differential expression of gene across tissues
Measurement: gene expression by in situ hybridization

High expression (1356):
SLC25A53, ADAM18, BRSK1, RETREG2, HECW2, URB1, FBXO46, IGSF5, PAF1, PPWD1, DPEP3, KRT77, TSNAX, SMTNL1, GPR160, PEX11G, RTL1, OAF, STEEP1, PCLAF, RTN4, CSNK2A1, ZIC4, PIK3R5, ZMYND8,
STK25, TNNT3, DUSP26, SPIRE1, AMD1, LSM6, SLAMF6, RHOBTB2, H2BC7, ZNF280B, SLC12A5, UEVLD, NOB1, HOXB3, CATSPERZ, RGS4, TMEM138, FOXO3, BANP, ELL, CAV2, PRICKLE2, DPP8, ROM1, UTS2R,
QTMAN, PPP2CB, OR52H1, SLC39A1, GABRA1, ATP6V1G2, DRC4, NQO1, TMEM14A, CILK1, BICDL2, ZFYVE27, RNF214, SACK1F, SETD3, LY6E, TMBIM4, BBIP1, POLR3H, CDK9, C7orf25, KATNAL1, ABCD2, BRD7, AGMAT,
STARD8, USP44, POU3F2, IMMP2L, C17orf67, RARS2, JDP2, CNPY4, DNASE2B, DHRS9, STAMBP, GIPR, BLM, RAB11FIP3, DYM, ANGEL1, BMP1, KIAA0319, YPEL3, GRK4, SUGCT, BAG5, CRACR2B, ASPSCR1, SLC25A23,
POP1, LYRM1, UQCC2, KLHDC1, AGXT, TIMM8B, CRY2, BSN, CLEC4F, HERC3, MDGA1, GSC2, CD72, CLIP2, CHRND, FYRD1, JSRP1, MIMS2, ATG4C, TENT2, RPF2, FAM124A, CREB3L4, MAPK11, NUDT5,
CCNG2, CYRIB, MYO9B, UCHL5, FKBP15, CTPS2, SLITRK5, MFAP5, CHKA, ACTR1B, GLOD4, TMEM86A, TMEM132D, PAWR, IRF2BP1, LMBRD2, SORL1, OVOS2P, NECTIN3, AMMECR1L, OTUD7B, CTU1, AKIRIN1, MAGI2, LNPK,
TRAK2, TBC1D20, ACAP1, R3HDM1, FAM110D, METTL3, YKT6, CLDN17, FCF1, TIMM44, WDR26, GIPC1, UNC50, POLR3C, C9orf40, LIN7B, CAMTA2, TNRC18, PSD, NCDN, ZNF697, RASSF3, TAF5L, HPGDS, ALKBH8,
DLG1, MIB1, QRICH1, CASP7, LZIC, NDFIP2, KCNB1, RNF146, BRSK2, PDCD4, BOP1, STARD3, KPNA6, ACP3, IFFO1, UBE2G1, LRWD1, IRX6, UNC13A, PLA2G4E, FGA, SLC46A3, KLHL20, DOLPP1, TRPM8,
CCHCR1, EXT2, EPB41L2, PPP6C, HABP2, B3GNT7, POMGNT2, DLGAP3, ACSM3, MYO1B, GPR20, IL13, LIMD2, ADAP1, EED, DSN1, ZNF830, NOP2, CHAC2, ERCC6L2, C1orf210, COX19, MRPL55, TMEM68, ZNF239,
MDH1, INSIG2, LMTK2, COMMD4, GIMAP6, PIBF1, TTYH3, LOC101928220, ADPGK, MYADML2, CITED2, HS6ST3, EPOP, MACROD2, ARPP19, ELOA, IGFN1, YIPF4, SLC4A11, YTHDC2, ACSS3, SSR4, SNX9, CBFA2T2, FOXN4,
ARFGAP3, VASN, RAD51, CNBD2, GMEB1, AK9, BIRC7, NRAS, CAMSAP2, STRAP, HEBP2, RBM34, UTP25, PRKCA, CIBAR1, RNF145, MLIP, CBX6, LRRC41, CDC27, CD8A, ARID4A, SUSD3, SUSD4, TPI1,
PLA2G4B, PEBP1, CACNB3, RORB, SFMBT1, CA5A, HACL2, MPRIP, PDE8B, CDPF1, SOAT2, VRK1, NEURL4, OLFM2, H2BC17, PLEKHA4, STX1A, XRCC4, PHKA2, PCK2, DACT2, CLINT1, DCAF5, TBC1D7, SINHCAF,
MRPL30, GAPVD1, CTRB2, IER5L, PDCD10, PPARG, CNEP1R1, VGLL4, RPS6KA3, FADD, GAL3ST1, KIAA1549L, VPS8, CLBA1, RBM5, RITA1, IPO7, RNMT, PSMB10, PADI4, PAK1, NME3, CABLES1, WRNIP1, LGI1,
EGLN1, FMO5, ZNF334, GCA, CEBPD, RAB6A, GPA33, RHBDF1, GSDMA, BRIP1, RBM15B, SNTG1, CCDC9B, TLCD3A, PTK2, SYNPO2L, KCNN4, KDM5C, GNL3, NMD3, DNAJC8, PREX1, ROS1, CCDC166, OSGEP,
TTLL1, GPR158, BRWD3, RILPL2, PPP1R37, PNISR, ACRV1, DCTPP1, MYL1, CIRSR, FERRY3, SPECC1L, MTBP, KLHL42, GID8, RSPH6A, TIPE2, SPATA31F1, WDR82, RBP2, PHF8, TRAM1L1, CACNA2D1, PPP1R1A, CDCA8,
DLGAP1, FYB1, BNIP5, FSTL4, USP7, ABL1, MTARC2, MAP9, AFAP1L1, ZBTB38, ZDHHC8, PSMB3, ABHD14A, BAZ1A, DBR1, GPKOW, SPOP, MDP1, ABHD6, RNF25, CD34, CCNT1, PADI3, GATAD2B, CHRM3,
UPB1, FNDC10, TTI2, TIMM17B, KCNRG, DPF1, SERP2, FAM167B, LRRC4C, METTL25B, SETD2, MAP4K1, GSG1L, DCTN6, SLC10A2, MYRIP, FNTB, SMCO1, RHBDL1, DCAF12, TM4SF5, DNASE1L1, DARS2, DIS3L2, EDEM2,
STUB1, UIMC1, IFT172, FIBIN, PSME3IP1, HOXC12, ACIN1, SRPK2, IRF2, SGSM3, TOMM22, SAFB, RXYLT1, CHMP6, CLP1, VPS26C, USP10, TYRP1, SOS1, RAB17, EMP2, LARS1, MRM3, GARRE1, BKGD,
MYO18A, HPCA, PHYHIPL, MIEF1, TMEM196, AHRR, SPA17, LARP1, TVP23B, UPK1B, SLC12A6, TMED6, IL23A, TMEM240, TBCB, KRIT1, SERINC1, STAP1, NDRG3, OR11H6, SPAG5, KRT82, CDK11A, SNW1, SMARCC2,
EFNB1, EIF4EBP1, RPRD1A, FAM133B, RELCH, CACNG2, SEC61A1, PSRC1, MPIG6B, SBDS, RCOR1, CCR10, BET1L, TAF11, CD40, ECD, NCOR2, CPA5, UBL4A, LTB, VIRMA, APOB, SPP2, WWC2, IFNE,
CPXCR1, PRPF39, ELAC2, CYREN, GFOD1, GADD45A, BLTP3B, CDK10, TFAP2B, SDHC, PDZRN3, AGPAT1, TMOD4, LOC101928761, GPBAR1, TMEM215, TLNRD1, RAB28, IMP3, STARD7, TTLL11, RBM10, DMTN, PPIF, CEACAM19,
ARK2C, PACSIN1, NOC4L, THBS4, MPV17L, IFFO2, OR10S1, FUNDC1, ITPA, RALY, UCP1, NOXA1, ENC1, PHACTR1, TGM4, INTU, ZBTB26, SSB, SLITRK1, IKZF5, CMKLR1, AVEN, CDH26, ANKS3, GRID1,
ZC3H3, CAPN5, UTP4, KLF5, TMEM42, ANK3, KNSTRN, TPD52L2, SMOX, FLAD1, PURB, CNTF, LRP12, HIRA, GATB, TNFRSF19, LRRC57, TLE6, POLR2E, POFUT3, C5orf34, PRR3, DNAJC14, CLK3, TNFRSF13C,
PANK1, PPP1R3F, EXOC4, RAPH1, MUC20, NETO2, TMEM17, HOXB1, PPP1R3C, PHLDA2, KIF22, MYH13, KSR1, CABP5, LETM2, TMEM131, ARNT, NKAPL, ADRB1, CIMIP2B, TRPC4AP, PTPN23, ZNF319, EHHADH, ICAM2,
STX6, ATP5MF-PTCD1, MRPL4, SLC16A7, LRRC32, EIF4G1, FAM76A, MBNL3, CCDC9, POLR3A, SH3PXD2A, SYS1, CCDC33, PPP1R9B, ALG3, NANOS2, ZBTB45, GRAMD1B, P2RX1, CHTF8, IL27, CENPH, CGGBP1, VTI1A, TET3,
SNAP25, ARHGAP9, KIF1C, LASP1, TRIM54, CELF5, GRIA3, ZBED3, UVRAG, TIGD5, GTF3C4, VNN1, TMEM119, DHX38, YPEL2, ANKRA2, BUD13, CCND1, MRPL40, HMX2, RPE, DAPK2, ZNF76, SPATS2L, HOXA6,
TM9SF3, POLR3GL, SYTL2, C3orf70, SEC22A, TTLL7, CAMKK1, CCL21, BCDIN3D, KALRN, TRAPPC1, LPIN3, FAM167A, SQOR, CD200R1L, JMJD4, COCH, IRF2BPL, NEIL3, SRPK1, CCR7, IRGQ, TBC1D19, ABCB6, GPR34,
LYSMD4, NUSAP1, MLANA, CNTN3, MTX1, THAP1, ADAMTS8, PLOD2, TG, CEP95, MUSTN1, FOXN2, ARHGAP15, UBR3, IL12B, TBCCD1, ADSS2, RNASEH1, GIMAP8, SRM, DUSP18, CFAP276, ATF6, MYBPH, FKBP5,
KLHL30, PAK6, TMEM120B, SARS2, DLGAP2, CD151, SLITRK4, PPM1L, DGLUCY, JAGN1, SFTPA1, LYAR, NDUFAF3, CD19, FBXO27, CHD9, EFNA5, RAD23B, CFAP36, CYB5D1, MYO9A, GAB2, PER2, SPRY2, U2AF2,
DDX19A, SELENOK, COQ9, HIPK3, TBP, APBA3, DNTTIP2, MEAF6, ID2, TRUB2, EFHD2, MAN2A2, NKPD1, BRINP1, SYT12, MRPS16, OSBPL1A, TBCD, TRIM38, ANPEP, PIGC, XTBD1, ZNF446, FOXRED2, CHMP7,
USP49, EFNA1, ZGRF1, LALBA, F7, USP2, ACVR1C, LCN12, SRSF6, LOC100129361, ARHGEF9, RBBP4, EIF3G, ZP1, DUSP9, ENTPD5, GATA6, ZMAT5, ZNF316, GTSF1, SHC2, MYO3B, TRIM44, TPR, OPN1SW,
BCL9, GCC1, VPS53, BCL2L11, CRYBB1, ZNF286A, HNRNPF, CIC, DAPK3, CLK2, ARHGEF2, CLDN14, B4GALT6, WRAP53, CDC37, NAGPA, CCDC148, PTX3, CTSF, KRT1, CD5, FBXO22, GRPR, CANT1, GLIS1,
COMMD3, GRIN2A, CADM4, HMGCL, PRSS16, ATXN7L2, NECTIN2, LRRC73, EVC2, ABRA, DPP10, CHGB, SKA1, EPHA10, CA11, TCOF1, MMADHC, NKTR, MRPL18, IGFBP6, TSGA10IP, IFT56, VPS36, UBE2Q1, TTC7A,
ATP6V0A4, GGT6, ACER1, RASL11B, METTL23, CACNG3, NAXE, MAN1A2, AP4S1, RIPOR1, PUM2, MED26, VMAC, MAPK4, RPUSD1, PRSS22, SPRED1, CCAR2, ADPRHL1, TFIP11, ADIPOR1, POLL, FANCG, SNAI1, SESN2,
NME6, SPRYD3, AGO1, WDR33, SEC14L1, F2RL1, SPATA2L, KLHL6, PCDHB4, UCMA, TMEM256, ZBTB35, KCNH5, SLC9A4, BOD1, MIB2, PTPRJ, FBRSL1, NPPC, SLC12A9, GTF2F1, CDCA2, NPEPL1, ATAD1, NSRP1,
COX11, RAD18, CELA2A, TNN, PRRG3, ARL15, SUDS3, TMEM109, LACTB, FIRRM, RAB5IF, PDPK1, SACK1G, RBM20, MPP2, KCTD16, DR1, SLC13A1, NMRK2, EFCAB9, C1QTNF9B, TMEM151A, NIBAN1, MPV17, BAG4,
ZNF180, LARS2, SAMD15, ALG6, FAAH, DCBLD2, FBXW7, PDK1, TFDP1, PDCD1LG2, LUC7L2, PIP4K2C, RBM7, TAS2R41, RFC5, APBB1IP, STAC2, ATP6V0D1, IFNGR1, TESK1, TMEM170A, EEPD1, RPA2, BFSP1, SCN8A,
SEPTIN1, CFAP184, TUBGCP5, C11orf86, RPP25, TFAM, CLEC18B, TMEM220, YLPM1, FAM131B, KLHL28, PTPN11, GALNT7, C9orf78, GCAT, CNFN, HSPB6, TNR, YWHAH, LCLAT1, URM1, CDC25B, MXD1, WRAP73, RNF6,
SMG7, USP43, FBXW5, SEC13, SLC10A7, MAD2L2, BHLHE23, GMPR2, CLIC1, NTRK3, GSTK1, ZNF428, POLG2, PROKR1, PWWP2A, SCYL2, AMPD1, TOE1, OCRL, SNTB2, RFLNB, PIF1, LRRC43, NME7, SNX15,
CADM2, FAM32A, CRISPLD1, USP31, TSPAN17, EID2, ISG20L2, ARFGEF3, PPM1H, CNNM4, CCDC88A, MED25, TECPR2, PATZ1, MYOG, BLOC1S2, TPPP2, XPNPEP1, HAPSTR1, RD3, FAM89A, ENPP2, CCR9, SEC14L2, PRKAG1,
GAMT, MYOF, NAA20, MSTN, NR4A1, L3MBTL3, PCDH20, REPS2, EME1, CUEDC1, BORCS7, RANBP6, TTC8, POLR2D, WNT9A, LAPTM5, ZNF436, KPNB1, CENPM, BRK1, RHOB, AREG, SMNDC1, CTSG, PDE6D,
RBM39, CYB561A3, BIRC6, MEGF8, FCSK, NCOA1, RANBP9, SAMD4B, TMEM63C, RTN4R, SFI1, PCDHB15, SIDT1, MXD4, GALNTL5, ZNF202, CD6, MNX1, PPP1R15B, FGF8, THOC7, KRT23, OXNAD1, ZNF282, ZBTB34,
GIPC2, TMEM121, SFRP4, MTERF1, SSH1, AMOTL2, ADAT1, MICAL1, STAT4, SRL, OSGIN2, PRKD3, ANXA11, DENND4C, OR1I1, CBLB, XPO5, OSGEPL1, E2F2, PCDHB14, SEMA6B, TBX3, ENDOV, ARIH2, SNN,
NDUFS4, TXNDC15, EXTL1, GOPC, TMEM247, SNAI2, JMJD1C, HSD17B14, TMCC2, VPS9D1, OR11A1, NECAP2, TMEM121B, MIER2, ZC3HAV1, RRP7A, NOTCH4, FBXW11, PDGFA, MRPS17, PRRX1, LIN7A, CLEC11A, LYPD8, RASAL2,
CTDSP2, CYP3A5, NAPA, STK10, STIM2, PRR14, MOB1A, CCNG1, IL12A, TBC1D30, MYOD1, LUZP2, MFAP3, MAK16, TMEM60, GSTM2, KLK5, ZNF598, C1orf56, LIPK, ATF7, DZIP1L, RAB23, TPK1, ZC3H11A,
RNF38, NOX3, OTUB2, RANBP3, MLEC, PSMA5, SSTR5, CLPS, SLC16A5, LRRC66, INHA, CASP8, ATL3, RPAP3, PCGF2, DFFB, MGAT2, TBC1D13, CNOT2, LAMP5, WDR83, PRKAA2, ADIPOQ, TRAPPC14, POLR3D,
BRF1, TMEM117, NEK6, HPS6, F13B, LRP1, SH2D3C, NUP43, OLFM1, ZC3H14, PCK1, MSC, MTFR1L, CDCA3, ACYP1, EPS8L3, TMEM231, FRMD6, HEY1, PDC, DDX41, SEL1L3, RRAGD, DLG5, CLMP,
DPP3, CTDNEP1, TM9SF2, ARHGAP32, NFATC4, FBXL19, DHX33, ASGR2, EDN2, CRPPA, PRX, MAP3K10, ZNF277, AP1AR, IFT38, PCNP, PSMB8, ZNF23, RIMS1, PRKCI, ZC3H18, IRGC, VCF1, MLLT3, TM9SF1,
TCP11L2, LARGE1, EYA4, LPP, API5, NYX, PRKX, CES3, MCUR1, ALOX12B, GRXCR1, TBPL1, MST1R, RAB3GAP2, TCTN2, EFCAB6, FOXK1, DUSP14, GPR21, ECI1, WDR5, SMAD3, NOAZFP, TLX3, GOLGA7B,
ZNF800, ATG12, ESM1, FCMR, RBKS, ABHD12, SLC19A3, PRR9, CALHM6, SAA1, FPGT, TBL1XR1, SOX18, ZNF777, CCNE1, DENND5B, TXLNB, ZNF606, LRRC8B, PNMA3, NLRP3, ADRM1, NMT1, ASB10, KCNH3,
RAB4B, GNL2, ADTRP, IL1A, SERPINF2, NYAP2, ADAM32, CD22, ACAD10, IHO1, TAGAP, ZEB2, CDH12, PPFIA2, GUCY2D, RRS1, GALNT5, ADCK2, HOXD13, RHBG, CCDC191, NPM2, TSPAN15, KRT24, FNDC3A,
RALGAPA1, MEI1, BCL7A, SLC2A13, USP15, MINPP1, YJU2, SMAP1, NOS3, SART3, CDCA4, DDX54, CD300E, CBLC, ANKRD26, BTBD8, CA4, PPP4R3B, INS, TMED5, MYSM1, SV2B, LAT, SGTB, KCNH7,
LMBRD1, CBX4, PIH1D1, UGT2B10, ZC3H10, RPGRIP1, USP30, VOPP1, DNAAF6, DMBT1, ATL1, RPH3A, UNC13B, TRPV2, UBTF, MRPL48, UBAC1, PTN, UBTD2, TAF13, GUCY1A1, RAB12, ZC3H7B, FARP1, CRLS1,
P3H2, C16orf46, FBXW8, MFAP1, VGF, VMA22, AMZ2, TLK1, MED17, KLF12, CFB, TMTC1, FANCB, OPCML, AKT2, TBL1X, LSR, HAO2, RAB19, SDCBP, CZIB, SLC1A2, FZD3, PIP5K1C, FKBP1A,
LRRC56, ARL5C, ITGB7, NRN1, IGLON5, KCNS2

Low expression (264):
IFNGR2, DCAF10, C1QL2, ZPR1, KRT28, TKTL1, ZFPM2, CBX3, PLEKHB2, CDK1, METTL21A, LRIG1, GCH1, MTSS1, TLE2, ACOXL, ZAN, ACTR2, ELOF1, AKNA, CMTM8, PPP2R2B, FGFR1, MEIOB, OR1M1,
ENTPD2, NOP9, RPN1, LRRC8A, FOXA2, GDF5, RARRES2, ERLIN2, PRNP, SLC25A22, ARHGAP36, STYXL1, UCK1, CD200, EXOSC3, GABARAP, FASN, HTR2C, RCBTB2, VAMP2, TIMP1, SLC25A5, MYH11, SCAND1, CHD6,
RSBN1L, CD247, POLR2M, COQ7, WBP1, GALNT17, OXCT1, ATN1, TCF7L1, SLCO3A1, ALDH1L1, ENDOG, UBN2, CD164, FADS1, SLC25A3, SLC26A6, MASP2, MAPK3, NOTCH3, TROAP, ALDH3B1, NDRG2, PCBD1, PGF,
NFYC, S100PBP, PPP6R1, KCTD19, HDGF, CENPF, ARMH3, MIEF2, HOXA5, SLC34A1, RAB34, KIAA1328, GNAI3, MT-ND3, OAS1, SBNO2, TMEM163, CYFIP2, C2, MAGEB1, WBP4, DPYS, CPE, ATP6V0B, SLA,
TSR2, CDH24, KRTAP13-2, NGDN, PTGES3L, BEX1, ZDHHC22, BLCAP, AASDHPPT, WDFY3, HS6ST2, SLC9A1, GRK2, SLC38A1, EHD4, PDE9A, TAPBPL, ANKRD10, ARL6IP1, NDUFV3, AAMP, FCGR2A, TNFRSF21, C19orf53, HEATR1,
LMOD2, BCAT2, ODF2L, CCDC127, MRPS7, MUM1, CTNNB1, AXL, JUN, GP1BA, FSTL1, CBX5, CDK18, WSB1, TYR, IGFBP3, NTS, NHP2, KCNE3, SNAP47, AMIGO2, BET1, ETNK1, BSG, SMS,
DLGAP4, BCS1L, MS4A3, SASH1, RNF216, LIMK2, UBE2L3, CCNH, SERPINB1, ELMO1, MORF4L2, EIF5, UBE3A, PTDSS2, MSI1, ADCY5, TARS2, SLC9A8, JUP, WDFY1, CAPS2, ENKUR, ABCB10, TOMM70, SLC22A8,
PGM1, MIMS1, ID3, ADCY7, RPS24, HELB, TPPP3, SNURF, PRMT2, REEP4, BTC, RELB, RNF170, VPS16, PIGT, SLAMF7, KCTD9, WNT8A, CORO1C, MAPRE3, ARHGAP35, FASTKD1, PAIP2B, RBBP5, TMBIM1,
ASIC5, HLA-DQA1, S100A16, BTNL9, VPS35, STX16, PCP4, PLOD1, RNF34, TNRC6A, RND3, RCN2, BECN1, ZBTB7A, ATP1B3, NBR1, AKR1B10, ADCYAP1R1, ELMO3, RNF13, PRIM1, SLC8B1, LRP1B, KBTBD11, THSD7B,
NAA15, CCSER2, SLC5A3, SLC12A3, CEP112, TMEM106C, TPST1, CLCN7, PRKAA1, IP6K2, PICALM, ITSN1, EVI2A, ARRDC1, CEP57L1, CFAP263, SMIM14, TGFBR3, TCF25, CDS2, TUBB3, SLC22A4, TMEM14C, PRKAR1A, PNKP,
RAI14, TUBA3E, TRIM9, RNF223, PRKAG3, AVPI1, PUF60, RPL4, FHL1, CASQ2, TPT1, ADORA2A, DNAAF9, FA2H
